Transcription factor: PPARD (peroxisome proliferator activated receptor delta)
Species: Homo sapiens
Database: ChEA3 tissue library, muscle
Content: genes co-expressed with the factor in samples of this tissue

Co-expressed genes (300):
TICAM1, RHOG, ABHD16B, ERCC1, C11orf68, ZMIZ2, RELA, MAP1S, ZDHHC8, ZDHHC5, DPP9, R3HDM4, FOSL1, MED15, TRMT61A, SRM, PLPPR2, IKBKG, SLC66A2, SPRYD3, PXN, TMEM184B, CAPN1, JOSD2, COASY,
CHMP1A, TBC1D25, UBTD1, FBXL6, GAS2L1, GRINA, LRFN3, TMEM256-PLSCR3, CLPTM1, CSNK1D, RRAGA, WIZ, SYVN1, CCM2, AP2A1, GPAA1, FHIP2B, TOLLIP, SLC39A3, NCLN, CAPZB, RFNG, NPRL3, STX4, SLC10A3,
TMEM175, SLC38A12, MGAT1, TMEM86B, TFE3, THBD, FBRS, CYB5R3, TMEM250, PLP2, ELK1, SLC35C1, ZNF598, TBC1D10B, TMEM214, TAF6, PPDPF, ZYX, RIPOR1, ABHD14B, RAB7A, MGRN1, BOP1, CLCF1, TEX261,
SCAMP3, ALG3, POLR3H, ACD, FBXL9P, TMEM185B, RASSF1, AKT1S1, GNB2, IRAK1, SREBF1, GNA11, ATP6V0C, RBCK1, TMEM115, SLC39A13, SCAMP2, SMIM29, PTPN23, SACK1G, ARHGDIA, FPGS, ENG, PPP6R1, ADISSP,
BORCS8-MEF2B, CTU2, NPR2, CRTC2, SZRD1, TMEM222, ADAM15, HGH1, TRAPPC14, GSK3A, TPRA1, AGPAT1, ZC3H3, PIP5K1C, MED16, MINK1, SNAPC2, SCAF1, KLF16, CELA3A, MOB3A, MAPK3, RPS6KA4, GMEB2, VPS37C,
SIGIRR, WDR4, AC005077.14, SLC9A1, PPIL2, RAB11B, MLLT1, MIER2, ENTREP3, PPP1R11, LMF2, LIME1, C11orf24, YIPF3, INTS15, TMEM109, CTD-2021A8.3, ADAT3, RAB11FIP5, UBE2J2, PI4KB, DOHH, POLD4, RTL8C, CTDSP1,
MT1A, TNFRSF1A, C11orf91, ARHGEF1, RNH1, ZFPL1, CIB1, TSPO, FAM234A, SLC35H1, RABGGTA, UBALD1, SMPD1, KPTN, CAPN15, MOSPD3, PML, PHF1, VPS9D1, DLGAP4, RARA, MMP17, G6PC3, TPRG1L, RIN3,
SCAMP4, CCDC85B, TBL3, NPDC1, PRAF2, C17orf100, NOL6, PIAS3, COPS7A, STARD3, PPAN-P2RY11, TRABD, HPCAL1, AC138969.4, EHD2, CDK9, NAPA, TMEM259, POLR2E, SRPRA, RING1, CIC, SH3RF3, BCL3, TXNDC11,
ZNF580, BRI3, FBXL8, ATN1, ANAPC2, ASB1, SLC45A1, RMDN3, GIT1, CARD19, CRTC1, ITPRIP, SORBS3, MRM1, TESK1, SDF4, KCTD5, FURIN, MAP2K3, TRIM8, RANBP3, TADA3, INF2, INPP5E, ENTPD6,
STXBP1, HDAC7, INAFM1, PPP2R5B, RP11-163O19.8, GLI4, SIRT6, CANT1, ABHD8, MAPK11, SNAPC4, TRIM3, SLC52A2, FAAP100, SH3BGRL3, ZBTB7A, AC018755.16, MBOAT7, RAB35, TATDN2, CFAP184, TSPAN17, PRKCD, ZNF707, LRP10,
TBC1D9B, SGTA, CHMP4B, ATF6B, ZFAND3, SRXN1, PLBD2, PITPNM2, EHD1, METTL13, CXXC1, ERGIC1, PNPLA6, FAM20C, EFEMP2, B4GALT2, HNRNPUL2-BSCL2, ABC13-47488600E17.1, RP5-967N21.2, MYD88, URM1, NDOR1, SGSH, GTF2H4, YIF1B,
RUSC2, BCKDK, SIDT2, FAM167B, ZNF319, CDC42EP2, AC112497.1, NR1H2, MFSD12, ATP13A1, FAM120A, SBNO2, ZBTB7B, BCL9L, C8orf82, GPR137, ASCC2, CD151, NACC1, ZSWIM9, SART1, SLC75A1, ABCB8, RNPEPL1, PHC2
